GO term: regulatory ncRNA-mediated gene silencing
Species: Canis lupus familiaris
Database: Gene Ontology annotations
Description: A process in which an regulatory non-coding RNA molecule reduces expression of target genes. This can occur pre-transcriptionally by assembly of heterochromatin and prevention of transcription or co- or post-transcriptionally by targeting RNAs for degradation or by interfering with splicing or translation. This process starts once the inhibitory RNA molecule has been transcribed, and includes processing of the RNA such as cleavage, modifications, transport from the nucleus to the cytoplasm, loading onto the RISC complex, and the effect on transcription or translation.
Identifier: GO:0031047
Synonyms: RNA-dependent gene silencing
Parent terms: is a negative regulation of gene expression
Child terms with annotated genes: regulatory ncRNA-mediated heterochromatin formation (16); regulatory ncRNA-mediated post-transcriptional gene silencing (275); regulatory ncRNA processing (47); RISC complex assembly (6)
Aspect: biological process
Further genes annotated only to more specific terms: 321
Evidence codes: IBA biological aspect of ancestor; IEA electronic annotation

Genes annotated directly (4):
- LOC486307 (piwi-like protein 1): involved in, IBA
- PIWIL1 (piwi like RNA-mediated gene silencing 1): involved in, IBA
- PIWIL2 (piwi like RNA-mediated gene silencing 2): involved in, IBA; IEA
- PIWIL4 (piwi like RNA-mediated gene silencing 4): involved in, IBA

Genes annotated directly: involved in, IEA (9):
AGO2, CNOT10, CNOT3, CNOT7, EXD1, FKBP6, SND1, TNRC6B, TRIM71
